Organism: Homo sapiens
Source: Probes & Drugs

Targets (4):
- FTL (ferritin light chain): biochemical pActivity 5.55
- LMNA (lamin A/C): biochemical pActivity 8.49
- MAPT (microtubule associated protein tau): biochemical pActivity 5.5
- THRB (thyroid hormone receptor beta): biochemical pActivity 5.35

Compound: PD230867
